GO term: ciliary membrane
Species: Macaca mulatta
Database: Gene Ontology annotations
Description: The portion of the plasma membrane surrounding a cilium.
Identifier: GO:0060170
Synonyms: cilial membrane; cilium membrane
Parent terms: is a cell projection membrane; is a bounding membrane of organelle; part of cilium
Child terms with annotated genes: ciliary pocket membrane (2); photoreceptor outer segment membrane (14); non-motile cilium membrane (9); cone photoreceptor disc membrane (3)
Aspect: cellular component
Evidence codes: IBA biological aspect of ancestor; IEA electronic annotation

Genes annotated directly (8):
- ARL13A (ADP ribosylation factor like GTPase 13A): is active in, IBA
- ARL13B (ADP ribosylation factor like GTPase 13B): located in, IEA | is active in, IBA
- BBIP1 (BBSome interacting protein 1): is active in, IBA | located in, IEA
- EVC (EvC ciliary complex subunit 1): located in, IEA | is active in, IBA
- EVC2 (EvC ciliary complex subunit 2): is active in, IBA | located in, IEA
- GPR45 (G protein-coupled receptor 45): is active in, IEA
- MOSMO (modulator of smoothened): is active in, IBA | located in, IEA
- TMEM231 (transmembrane protein 231): located in, IEA | is active in, IBA

Genes annotated directly: located in, IEA (52):
ADCY3, ARL6, ATP2B4, BBS1, BBS2, BBS4, BBS5, BBS7, BBS9, CATSPER1, CATSPERE, CLTB, CNGA2, CNGA4, CRYBG3, DRD1, DRD2, DRD5, EFCAB7, EPS15, FFAR4, GPR157, GPR161, GPR88, HUS1,
HVCN1, IQCE, KCNU1, KLHL41, LOC693777, MCHR1, MICALL1, OPN1SW, PGM1, PKD1, PKD2, PKD2L1, PTCHD3, RHO, SCNN1A, SEPTIN2, SLC9C1, SMO, SNAP29, SSTR3, TAS2R4, TAS2R46, TMEM17, TMEM67, TSPEAR,
TTC8, UMOD

Further genes annotated to more specific terms (20):
ANK3, CDHR1, EHD1, EHD3, GNAT2, GRK2, GUCA1A, GUCA1C, GUCY2D, MC4R, PDE6A, PDE6B, PDE6C, PDE6G, PDE6H, PRCD, PROM1, PTCH1, ROM1, ZNF319
